GO Biological Process Annotations 2023
Organism: Homo sapiens
Source: Harmonizome
curated annotations of genes with biological processes

ARFGAP2, ARFGAP3, GBF1, TMED10, TMED2, TMED9 (COPI coating of Golgi vesicle; The addition of COPI proteins and adaptor proteins to Golgi membranes during the formation of transport vesicles, forming a vesicle coat. (Gene Ontology, GO_0048205))
NPM1, OAS1, OAS2, OAS3, OASL, PDE3A (regulation of ribonuclease activity; Any process that modulates the rate, frequency, or extent of ribonuclease activity, catalysis of the hydrolysis of phosphodiester bonds in chains of RNA. (Gene Ontology, GO_0060700))
PFKFB1, PFKFB2, PFKFB3, PFKFB4, TIGAR (fructose 2,6-bisphosphate metabolic process; The chemical reactions and pathways involving fructose 2,6-bisphosphate. The D enantiomer is an important regulator of the glycolytic and gluconeogenic pathways. It inhibits fructose 1,6-bisphosphatase and activates phosphofructokinase. (Gene Ontology, GO_0006003))
ANO1, SLC26A4, SLC5A5, SLC5A6, SLC5A8 (iodide transport; The directed movement of iodide into, out of or within a cell, or between cells, by means of some agent such as a transporter or pore. (Gene Ontology, GO_0015705))
